Organism: Homo sapiens
Source: Harmonizome dataset HMDB Metabolites of Enzymes
Set type: metabolite
Association: protein-metabolite associations by manual literature curation
Measurement: association by literature curation

Genes (34):
- PNPLA3 (patatin like domain 3, 1-acylglycerol-3-phosphate O-acyltransferase)
- APOA5 (apolipoprotein A5)
- LIPF (lipase F, gastric type)
- MTTP (microsomal triglyceride transfer protein)
- MOGAT1 (monoacylglycerol O-acyltransferase 1)
- DGAT2 (diacylglycerol O-acyltransferase 2)
- MOGAT3 (monoacylglycerol O-acyltransferase 3)
- CPT1B (carnitine palmitoyltransferase 1B)
- SLC27A1 (solute carrier family 27 member 1)
- MGLL (monoglyceride lipase)
- PNLIPRP2 (pancreatic lipase related protein 2 (gene/pseudogene))
- MOGAT2 (monoacylglycerol O-acyltransferase 2)
- CETP (cholesteryl ester transfer protein)
- LIPE (lipase E, hormone sensitive type)
- PLB1 (phospholipase B1)
- P4HB (prolyl 4-hydroxylase subunit beta)
- APOA1 (apolipoprotein A1)
- CES1 (carboxylesterase 1)
- APOA4 (apolipoprotein A4)
- PNPLA4 (patatin like domain 4, phospholipase and triacylglycerol lipase)
- PNLIP (pancreatic lipase)
- APOE (apolipoprotein E)
- PNLIPRP1 (pancreatic lipase related protein 1)
- DGAT1 (diacylglycerol O-acyltransferase 1)
- LPL (lipoprotein lipase)
- LIPC (lipase C, hepatic type)
- CPT2 (carnitine palmitoyltransferase 2)
- CEL (carboxyl ester lipase)
- CPT1A (carnitine palmitoyltransferase 1A)
- LIPA (lipase A, lysosomal acid type)
- LIPG (lipase G, endothelial type)
- APOC3 (apolipoprotein C3)
- APOB (apolipoprotein B)
- CD36 (CD36 molecule (CD36 blood group))

Set: TG(20:4(8Z,11Z,14Z,17Z)/20:0/20:4(8Z,11Z,14Z,17Z))
Link: http://www.hmdb.ca/metabolites/HMDB55556
